Organism: Mus musculus
Source: Alliance of Genome Resources curated wild-type expression
Aspect: anatomical structure

Genes expressed here (60):
- S100g (S100 calcium binding protein G): (TS26, immunohistochemistry) PMID:22407925
- Bltp2 (bridge-like lipid transfer protein family member 2): (TS17, RNA in situ)
- Pcdh12 (protocadherin 12): (TS23, RNA in situ) PMID:21238448
- Mapk3 (mitogen-activated protein kinase 3): (TS22, western) PMID:22919064
- Prl3b1 (prolactin family 3, subfamily b, member 1): (TS22, RT-PCR) PMID:40617958
- Spp1 (secreted phosphoprotein 1): (TS24, immunohistochemistry) PMID:40544540; (TS19, immunohistochemistry) PMID:40544540
- Casp3 (caspase 3): (TS26, immunohistochemistry) PMID:37373303
- Grn (granulin): (TS22, immunohistochemistry) PMID:32945448
- Hsd11b2 (hydroxysteroid 11-beta dehydrogenase 2): (TS25, RT-PCR) PMID:22919064; (TS25, western) PMID:22919064; 2 more
- Alg3 (ALG3 alpha-1,3- mannosyltransferase): (TS17, RNA in situ); (TS15, RNA in situ)
- Nr3c1 (nuclear receptor subfamily 3, group C, member 1): (TS22, RT-PCR) PMID:22919064; (TS25, RT-PCR) PMID:22919064
- Psg17 (pregnancy specific beta-1-glycoprotein 17): (TS22, RT-PCR) PMID:40617958
- Chp1 (calcineurin-like EF hand protein 1): (TS17, RNA in situ); (TS15, RNA in situ)
- Usb1 (U6 snRNA biogenesis 1): (TS15, RNA in situ); (TS17, RNA in situ)
- Slc8a1 (solute carrier family 8 (sodium/calcium exchanger), member 1): (TS26, immunohistochemistry) PMID:22407925
- Ogg1 (8-oxoguanine DNA-glycosylase 1): (TS26, immunohistochemistry) PMID:37373303
- Lifr (LIF receptor alpha): (TS25, immunohistochemistry) PMID:34350170; (TS23, immunohistochemistry) PMID:34350170; 1 more
- Nos3 (nitric oxide synthase 3, endothelial cell): (TS22, immunohistochemistry) PMID:32945448
- Crim1 (cysteine rich transmembrane BMP regulator 1): (TS23, knock-in reporter) PMID:22225908
- Prl6a1 (prolactin family 6, subfamily a, member 1): (TS22, RNA in situ) PMID:10650959
- Sparc (secreted acidic cysteine rich glycoprotein): (TS24, immunohistochemistry) PMID:40544540
- Hnrnpl (heterogeneous nuclear ribonucleoprotein L): (TS25, immunohistochemistry) PMID:37148985
- Crh (corticotropin releasing hormone): (TS21, immunohistochemistry) PMID:34350170; (TS25, immunohistochemistry) PMID:34350170; 1 more
- Tm9sf2 (transmembrane 9 superfamily member 2): (TS15, RNA in situ); (TS17, RNA in situ)
- Mapk1 (mitogen-activated protein kinase 1): (TS22, western) PMID:22919064
- Rprd2 (regulation of nuclear pre-mRNA domain containing 2): (TS15, RNA in situ); (TS17, RNA in situ)
- Got2 (glutamatic-oxaloacetic transaminase 2, mitochondrial): (TS15, RNA in situ); (TS17, RNA in situ)
- Atoh8 (atonal bHLH transcription factor 8): (TS17, RNA in situ) PMID:30301918
- Slc30a9 (solute carrier family 30 (zinc transporter), member 9): (TS15, RNA in situ); (TS17, RNA in situ)
- Kdr (kinase insert domain protein receptor): (TS22, RT-PCR) PMID:22919064; (TS25, RT-PCR) PMID:22919064
- Tgds (TDP-glucose 4,6-dehydratase): (TS15, RNA in situ); (TS17, RNA in situ)
- Apex1 (apurinic/apyrimidinic endonuclease 1): (TS26, immunohistochemistry) PMID:37373303
- Exoc3l4 (exocyst complex component 3-like 4): (TS15, RNA in situ)
- Trpv5 (transient receptor potential cation channel, subfamily V, member 5): (TS26, immunohistochemistry) PMID:22407925
- Trpv6 (transient receptor potential cation channel, subfamily V, member 6): (TS26, immunohistochemistry) PMID:22407925
- Slc19a1 (solute carrier family 19 (folate transporter), member 1): (TS16, RNA in situ) PMID:12887734
- Egfl7 (EGF-like domain 7): (TS17, RNA in situ) PMID:24751645; (TS17, immunohistochemistry) PMID:24751645
- Pgm1 (phosphoglucomutase 1): (TS15, RNA in situ); (TS17, RNA in situ)
- Tpbpa (trophoblast specific protein alpha): (TS19, immunohistochemistry) PMID:41355474; (TS21, knock-in reporter) PMID:41355474; 7 more
- Urm1 (ubiquitin related modifier 1): (TS17, RNA in situ); (TS15, RNA in situ)
- Arpc1a (actin related protein 2/3 complex, subunit 1A): (TS17, RNA in situ); (TS15, RNA in situ)
- Gmeb2 (glucocorticoid modulatory element binding protein 2): (TS15, RNA in situ); (TS17, RNA in situ)
- Olr1 (oxidized low density lipoprotein (lectin-like) receptor 1): (TS22, RT-PCR) PMID:18474940; (TS22, immunohistochemistry) PMID:18474940; 1 more
- Vegfa (vascular endothelial growth factor A): (TS22, western) PMID:22919064; (TS25, RT-PCR) PMID:22919064; 3 more
- Timp2 (tissue inhibitor of metalloproteinase 2): (TS19, RNA in situ) PMID:9285822; (TS25, RNA in situ) PMID:9285822
- Cd34 (CD34 antigen): (TS26, immunohistochemistry) PMID:39056292
- Plac1 (placental specific protein 1): (TS21, RNA in situ) PMID:29055961; (TS17, RNA in situ) PMID:29055961; 1 more
- Calb1 (calbindin 1): (TS26, immunohistochemistry) PMID:22407925
- H2ax (H2A.X variant histone): (TS26, immunohistochemistry) PMID:37373303
- Map2k1 (mitogen-activated protein kinase kinase 1): (TS25, RT-PCR) PMID:22919064; (TS22, RT-PCR) PMID:22919064
- Stt3b (STT3, subunit of the oligosaccharyltransferase complex, homolog B (S. cerevisiae)): (TS15, RNA in situ); (TS17, RNA in situ)
- Tfap2c (transcription factor AP-2, gamma): (TS21, immunohistochemistry) PMID:35143761
- Anxa1 (annexin A1): (TS26, immunohistochemistry) PMID:37373303
- Igf2 (insulin-like growth factor 2): (TS22, RT-PCR) PMID:22919064; (TS25, RT-PCR) PMID:22919064
- Spty2d1 (SPT2 chromatin protein domain containing 1): (TS17, RNA in situ); (TS15, RNA in situ)
- 1600012P17Rik (RIKEN cDNA 1600012P17 gene): (TS17, RNA in situ) PMID:35486179; (TS24, RNA in situ) PMID:35486179
- Nr3c2 (nuclear receptor subfamily 3, group C, member 2): (TS25, RT-PCR) PMID:22919064; (TS22, RT-PCR) PMID:22919064
- Alox15 (arachidonate 15-lipoxygenase): (TS24, immunohistochemistry) PMID:36206855
- Gcn1 (GCN1 activator of EIF2AK4): (TS17, RNA in situ); (TS15, RNA in situ)
- Hsd17b7 (hydroxysteroid (17-beta) dehydrogenase 7): (TS22, RNA in situ) PMID:10650959

Structure: junctional zone
Identifier: EMAPA:38205
Parent terms: part of trophectoderm
